# nemaline myopathy

Organism: Homo sapiens
Source: Alliance of Genome Resources disease annotations
Evidence codes: IDA direct assay; IEA electronic annotation

A congenital myopathy characterized by generally non-progressive muscle weakness of varying severity and problems with the tone and contraction of skeletal muscles. The muscle cells contain abnormal clumps of threadlike material called nemaline bodies.

Associated genes (10):
- ACTB (actin beta): implicated via orthology, IEA based on Act88F (Dme)
- ACTC1 (actin alpha cardiac muscle 1): implicated via orthology, IEA based on actc1b (Dre)
- ACTG1 (actin gamma 1): implicated via orthology, IEA based on Act88F (Dme)
- ANKRD1 (ankyrin repeat domain 1): implicated, IDA PMID:14516314
- KLHL41 (kelch like family member 41): implicated via orthology, IEA based on Klhl41 (Mmu)
- LMOD3 (leiomodin 3): implicated via orthology, IEA based on lmod3 (Dre)
- NEB (nebulin): implicated via orthology, IEA based on neb (Dre)
- TNNT1 (troponin T1, slow skeletal type): implicated via orthology, IEA based on up (Dme)
- TNNT2 (troponin T2, cardiac type): implicated via orthology, IEA based on up (Dme)
- TNNT3 (troponin T3, fast skeletal type): implicated via orthology, IEA based on up (Dme)

Further genes annotated to more specific terms (10):
- ACTA1 (actin alpha 1, skeletal muscle)
- CFL1 (cofilin 1)
- CFL2 (cofilin 2)
- CTNS (cystinosin, lysosomal cystine transporter)
- DSTN (destrin, actin depolymerizing factor)
- KBTBD13 (kelch repeat and BTB domain containing 13)
- KLHL40 (kelch like family member 40)
- MYO18B (myosin XVIIIB)
- MYPN (myopalladin)
- TPM3 (tropomyosin 3)

Identifier: DOID:3191
Synonyms: nemaline body disease; nemaline myopathies; nemaline rod disease; nemaline rod myopathy; Rod Body Disease; Rod-Body Myopathies
Parent terms: is a congenital myopathy
Child terms with annotated genes: Klippel-Feil syndrome 4 (1); congenital myopathy 4B (1); nemaline myopathy 3 (1); nemaline myopathy 2 (1); nemaline myopathy 9 (1); nemaline myopathy 8 (1); nemaline myopathy 10 (1); nemaline myopathy 11 (1); nemaline myopathy 7 (4); nemaline myopathy 6 (1); nemaline myopathy 5 (1)
